Organism: Homo sapiens
Source: DisGeNET, all sources
Class: Disease or Syndrome

Score 0.3 or more (18):
- GJA8 (gap junction protein alpha 8)
- BFSP1 (beaded filament structural protein 1)
- CRYBB1 (crystallin beta B1)
- CRYBB3 (crystallin beta B3)
- CRYGC (crystallin gamma C)
- MIP (major intrinsic protein of lens fiber)
- NHS (NHS actin remodeling regulator)
- WFS1 (wolframin ER transmembrane glycoprotein)
- CRYAA (crystallin alpha A)
- CRYGD (crystallin gamma D)
- CRYAB (crystallin alpha B)
- CRYBA1 (crystallin beta A1)
- CRYBB2 (crystallin beta B2)
- EPHA2 (EPH receptor A2)
- CRYBA2 (crystallin beta A2)
- GJA3 (gap junction protein alpha 3)
- FYCO1 (FYVE and coiled-coil domain autophagy adaptor 1)
- UNC45B (unc-45 myosin chaperone B)

Score 0.1 to 0.3 (4):
CFAP410, FTL, HSF4, CHMP4B

Score below 0.1, mostly text-mined (47):
NPHS1, VEGFA, NPHS2, APP, AVP, BLM, CCR5, ACE, DRD4, ELANE, EPO, ERBB2, ERCC6, FLNA, GSTP1, GYPA, GYPB, GYPE, HRAS, ICAM1, IRF1, KRAS, LMNA, MIF, MT-CO2,
SLC11A2, POU5F1, PTH, PTGS2, PTPN11, STAT3, WRN, SOCS3, SOCS5, MERTK, IVNS1ABP, SUB1, IGHV1-12, FTO, NLRX1, GSTO2, MIR34A, MIR335, POU5F1P3, POU5F1P4, MIR630, MTCO2P12

Disease: Nuclear non-senile cataract
UMLS: C1112705
